increased histone H4-K20 monomethylation during vegetative growth
Schizosaccharomyces pombe, PomBase single-locus phenotype annotations

A cellular process phenotype observed in the vegetative growth phase of the life cycle in which monomethylation of lysine at position 20 of histone H4 occurs to a greater extent than normal.

Identifier: FYPO:0004223
Synonyms: increased histone H4K20 monomethylation during vegetative growth; increased histone H4K20me1 during vegetative growth; increased histone lysine H4-K20 monomethylation during vegetative growth
Parent terms: is a increased histone methylation during vegetative growth; is a abnormal histone H4-K20 methylation during vegetative growth
Child terms with annotated genes: increased histone H4-K20 monomethylation in transcribed regions during mitotic G2/M phase (2)

Genes whose perturbation gives this phenotype (1):
- pdp1 (PWWP domain protein Pdp1): pdp1-F94A (amino_acid_mutation, Endogenous, western blot used in manual assertion) PMID:19250904; pdp1-W66A (amino_acid_mutation, Endogenous, western blot used in manual assertion) PMID:19250904

Further genes annotated to more specific terms (2):
set2, alp13
